Organism: Homo sapiens
Source: miEAA, miRTarBase mature

microRNAs (33):
hsa-miR-3188 hsa-miR-3975 hsa-miR-1911-3p hsa-miR-4786-5p hsa-miR-6739-3p hsa-miR-7106-3p hsa-miR-2276-5p hsa-miR-6884-5p hsa-miR-4273 hsa-miR-4660 hsa-miR-6820-5p hsa-miR-4677-5p hsa-miR-1304-5p hsa-miR-3672 hsa-miR-1287-3p hsa-miR-6765-5p hsa-miR-6753-5p hsa-miR-138-5p hsa-miR-769-5p hsa-miR-7156-5p hsa-miR-7978 hsa-miR-485-5p hsa-miR-6892-3p hsa-miR-4469 hsa-miR-4742-3p
hsa-miR-6736-3p hsa-miR-642a-5p hsa-miR-1207-3p hsa-miR-449b-3p hsa-miR-2467-5p hsa-miR-6864-3p hsa-miR-1265 hsa-miR-1307-3p

microRNA set: PLEKHG4B
